# hsa-miR-4662a-5p

Organism: Homo sapiens
Source: Harmonizome dataset TargetScan Predicted Conserved microRNA Targets
Set type: microRNA
Association: target gene-microRNA associations predicted using conserved miRNA seed sequences
Measurement: association by computational motif search

Genes (181):
AGFG1 PTAR1 MSN CCNA2 IRX3 POLQ BTBD1 ACBD6 SOX21 FEM1C IGF2 LGI2 ANKHD1 ATF1 CCDC141 WDR59 GLG1 SOBP DUSP6 SMURF2 TCTN3 ZNF395 CIMIP1 HDAC8 NHS
EPN2 FECH NSG2 UBR2 COG3 PEX13 SWAP70 NYX GPBP1 SNTB2 ODF2L SAMD5 SPRED1 KATNBL1 DDTL TOR1AIP2 HMGB3 PARD6B GRIN3A SEC24A HTR6 INTS6 NUCKS1 PPIP5K1 CLDN22
MID2 GABRB2 RAB4B CALCR RIC8B TRPS1 TTLL5 DFFA USP8 KIAA0232 OTUD3 ACSL1 PTEN DICER1 ZNF423 SYNCRIP NEBL PPP1R3C ZFX CBR4 EEA1 CBX1 SELENOT PATZ1 CACNA1G
GPRIN1 SH2D2A USP9X ZFAND5 TTC7B LAMC1 KIF3B AXIN2 PRKCE CDK12 GNG12 OLFM3 ATXN1L ZDHHC20 SNX27 WWC1 TXNL4B TUBB2B SUCO MEOX1 SHC4 STRN NFIX H2AZ2 CCDC140
IL17RD CKB SORBS1 RALGAPB FGF12 CSNK1G1 EXT2 RAB3GAP2 HCFC1 ADGRL2 WDFY3 MIEF1 WAC ITIH5 SLC7A5 LRCH1 TM9SF3 TNIK SETBP1 RBM12 MFSD8 MACC1 YPEL2 RABEP1 UBQLN2
DNMT3B SLC39A9 SRSF1 WDR37 CLDN18 PEG10 JARID2 FRMPD4 IPO5 RETREG2 EYA3 SPTLC2 NCBP1 LRRTM2 SLC12A6 SCML4 FAM222B CHML ZBTB44 IRS1 MID1 RBBP9 CAMTA1 BMPR2 PPARGC1B
STK38 AFF2 ETV1 DLG3 LNPK PARVA GXYLT1 RORA ST8SIA1 ELK4 VAPB CCND1 RLIM TRANK1 TMOD2 ITCH BCLAF1 XIAP ZDHHC21 KCNN3 ELAVL1 DGKG IGF1 ONECUT2 KLF13
FREM2 TNKS DCX STEAP2 KSR2 CLCN5

Link: http://www.targetscan.org/cgi-bin/targetscan/vert_70/targetscan.cgi?mirg=hsa-miR-4662a-5p
